Organism: Homo sapiens
Source: ChEA3 tissue library, breast
Content: genes co-expressed with the factor in samples of this tissue

Co-expressed genes (300):
ATP6V0D2, RP11-307A17.2, SLC1A6, PATE4, ZNF383, TCF23, CYB5R5, RP11-44F14.1, OLA1P3, MSANTD1, DRAXIN, RP11-169L17.3, RP11-111M22.2, CCDC38, ACBD7, ZNF891, NMNAT1, KIR3DX1, RP11-58E21.1, GALR1, RP11-455G16.1, SLC7A14, HYKK, ZNF321P, FAM221A,
MCF2L2, TMEM236, SMIM31, CRYBB2P1, CHST6, ZNF665, RP11-551L14.4, CA5A, PPP5D1P, ZNF829, PKD1L2, UQCRHL, NPFFR1, ST18, DLEU1, OR7D2, ZNF713, C2orf81, C2orf92, AP006285.1, AP006285.2, SAG, MORN3, ACOT11, HAMP,
SLC36A2, ZKSCAN3, ZNF674, SPATA6L, CATSPER2, CFAP221, ST8SIA5, SIGLEC8, LYRM7, ZNF774, FGF13, UNC80, FOXL2NB, EPS15P1, FAAP24, RP11-308D16.2, SLC6A20, SMIM8, ZNF835, AC008072.1, ATP1A4, MDS2, RPS6KA5, PLA2G4C, DUSP19,
SEC14L6, AC016712.1, TSLIG3C, EYS, ZNF519, CFAP97D1, TOGARAM2, WDR31, MYLK4, GTF2IP7, RP11-2I17.1, MTO1, OPRD1, CTB-134H23.3, RGR, KIF6, LMNTD1, GEMIN6, SLC26A8, RP11-820K3.3, ZNF470, ZNF483, DACT3, LRRC57, IZUMO1,
TCEANC2, SCN3B, SLC4A5, ZNF506, KLRD1, CCDC30, ZNF554, AP4S1, RP5-1000K24.2, SLC35E3, ZNF793, ZNF568, PSMD10P2, SNX29P2, FBXO48, NPAP1, RILPL2, HSPE1P10, RP11-15G8.1, TSSC2, GRAMD4P3, AC156455.2, ALG11, ZNF716, C2CD3,
ZNF619, ZNF396, RP11-74M13.4, LRRTM4, CASP10, NLRP12, TPRXL, ZNF549, ZNF684, PSPN, CCL16, RP4-701O16.5, GADL1, ABRAXAS1, RP11-484L7.2, AC008132.13, BNIP3P28, ZNF850, OR7E94P, NANOG, ZNF556, FAM227A, DHODH, CFAP92, DPY19L2P2,
HINFP, ZNF345, LILRA2, KCNE1, AICDA, LINC02210, ZNF445, XKR5, PNLIPRP1, GSG1, RP11-646I6.3, CLNK, IDO2, ZNF225, MYOM3, DNAI4, TMEM266, C12orf60, ACSBG1, ZFPM2, CTD-2311M21.2, C4BPB, MED9, CCR4, PRND,
SLC24A4, IRAK1BP1, DRC8, DNAL1, INO80C, LRRC74B, DAPK2, FAM153B, POTEH, UNC13C, CCDC125, SULT1C5P, KCNG4, RAD51D, NOS1, AGBL4, MRPS5, NQO2, DNAH9, ZNF726, CTCFL, PTCHD1, CYB5R4, RP1-296G17.3, CNR2,
ZNF667, KCNV1, RAD9B, HELB, KLHL33, ZNF430, CD160, KCTD19, LRRC19, ARHGEF9, DCDC1, RP5-1198O20.5, UTS2B, ZNF208, PRKY, RP11-10O17.1, TCAF2, BCL2L14, CHST12, ZNF844, LRTOMT, DUX4L19, CYP3A5, UBE2Q2P2, INSL6,
ZNF677, KSR2, RP11-231P20.2, RP11-44D5.1, CA14, C16orf95, MOBP, ZNF670-ZNF695, ZBTB8B, LRRC36, NIBAN3, RP11-365F18.3, XKR4, HRH4, LRRC2, HAP1, LCA5L, CHP2, INPP5B, ADAM3A, CRPPA, GABRG3, LYRM4, XKR9, ZNF765,
NOS2P3, CTD-2521M24.4, SLC9A4, TEX9, SLC5A5, NME6, NKAP, RP11-586D19.1, RP1L1, FAM106A, HTN1, RP11-286N22.8, PCDHA4, ROCK1P1, CATSPERG, HYAL4, C5AR2, ZNF791, STK33, MYT1L, RDH16, FBXO40, RPH3A, RNF125, CATSPERB,
FAM124B, LILRA5, LRRC37A9P, PIGP, ZNF382, RP11-624J6.2, GRM7, CHRNA7, LDHAL6CP, TMEM169, RP11-617J18.1, SLFN12L, KRTAP9-6, AL023806.1, C8orf34, PAAF1, ZNF200, METTL2B, TAS2R4, ZNF714, CROCCP3, ACTG1P9, HTR3B, BSND, TYW5

Transcription factor: ZFP42 (ZFP42 zinc finger protein)
